# inviable aseptate vegetative cell

Organism: Schizosaccharomyces pombe
Source: PomBase single-locus phenotype annotations

A cell phenotype observed in the vegetative growth phase of the life cycle in which a cell has no septum and is inviable.

Genes whose perturbation gives this phenotype (1):
- bgs1 (primary septum and spore wall linear 1,3-beta-glucan synthase catalytic subunit Bgs1): bgs1-191 (amino_acid_mutation, Not assayed or wild type, cell growth assay) PMID:10545452

Further genes annotated to more specific terms (75):
- adf1 (cofilin)
- alp4 (gamma tubulin complex GCP2 subunit Alp4)
- alp6 (gamma tubulin complex GCP3 subunit Alp6)
- apc13 (anaphase-promoting complex TPR lobe accessory factor Apc13)
- arc1 (ARP2/3 actin-organizing complex WD repeat subunit Sop2)
- byr4 (two-component GAP Byr4)
- cdc1 (DNA-directed DNA polymerase delta subunit Cdc1)
- cdc10 (DNA-binding transcription factor, MBF transcription factor complex subunit Cdc10)
- cdc11 (SIN component scaffold protein cdc11)
- cdc12 (cytokinetic formin Cdc12)
- cdc13 (G2/M B-type cyclin Cdc13)
- cdc14 (SIN component Cdc14)
- cdc15 (F-BAR domain protein Cdc15)
- cdc16 (two-component GAP Cdc16)
- cdc18 (MCM loader)
- cdc2 (cyclin-dependent protein kinase Cdk1/Cdc2)
- cdc20 (DNA polymerase epsilon catalytic subunit Cdc20)
- cdc23 (MCM-associated protein Mcm10)
- cdc25 (protein tyrosine phosphatase Cdc25)
- cdc27 (DNA polymerase delta subunit Cdc27)
- cdc28 (ATP-dependent RNA helicase Cdc28)
- cdc3 (profilin)
- cdc4 (myosin II light chain cdc4)
- cdc45 (DNA replication pre-initiation complex subunit Cdc45)
- cdc5 (splicing factor Cdc5)
- cdc6 (DNA-directed DNA polymerase delta Cdc6)
- cdc7 (serine/threonine protein kinase SIN pathway Cdc7)
- cdc8 (tropomyosin)
- cds1 (replication checkpoint kinase cds1)
- clp1 (Cdc14 family protein phosphatase Clp1)
- crm1 (karyopherin/importin beta family nuclear export signal receptor Crm1)
- cut15 (karyopherin alpha Cut15)
- cut2 (securin cut2)
- cut23 (anaphase-promoting complex TPR lobe subcomplex subunit Apc8)
- cut9 (anaphase-promoting complex TPR lobe subcomplex subunit Cut9/Apc6)
- cwf15 (protein Cwf15)
- dfp1 (Hsk1-Dfp1 kinase complex regulatory subunit Dfp1)
- dma1 (mitotic spindle checkpoint ubiquitin ligase Dma1)
- dpb2 (DNA polymerase epsilon catalytic subunit B Dpb2)
- etd1 (Spg1-binding protein Etd1)
- hsk1 (Dbf4(Dfp1)-dependent protein kinase Hsk1)
- imp1 (importin alpha family nuclear import signal receptor adaptor Imp1)
- mcl1 (DNA polymerase alpha accessory factor Mcl1)
- mcm2 (MCM DNA helicase complex subunit Mcm2)
- mcm4 (MCM DNA helicase complex subunit Mcm4)
- mcm5 (MCM DNA helicase complex subunit Mcm5)
- mcm6 (MCM DNA helicase complex subunit Mcm6)
- mcm7 (DNA replication licensing factor Mcm7)
- mis4 (adherin Mis4)
- mob1 (Sid2-Mob1 kinase complex regulatory subunit Mob1)
- nap1 (histone H2A-H2B chaperone Nap1)
- nda3 (beta-1 tubulin)
- orc1 (origin recognition complex subunit Orc1)
- orc2 (origin recognition complex subunit Orc2)
- orc4 (origin recognition complex subunit Orc4)
- orc5 (origin recognition complex subunit Orc5)
- plo1 (Polo kinase Plo1)
- pob1 (Boi family protein)
- pol1 (DNA-directed DNA polymerase alpha catalytic subunit POL1)
- ppc89 (protein Ppc89)
- prp12 (U2 snRNP-associated protein)
- rng2 (IQ motif containing GTPase activating protein)
- rng3 (UCS-domain protein Rng3)
- sds21 (serine/threonine protein phosphatase PP1 catalytic subunit Sds21)
- sfh1 (RSC complex subunit Sfh1)
- sid2 (serine/threonine protein kinase (NDR family) Sid2)
- sid4 (SIN component scaffold protein Sid4)
- smc6 (Smc5-6 complex SMC P-loop ATPase subunit Smc6)
- spb70 (DNA-directed DNA polymerase alpha subunit Spb70)
- spg1 (GTPase Spg1)
- spp1 (DNA primase catalytic subunit Spp1)
- srk1 (MAPK-activated protein kinase Srk1)
- tif1 (translation initiation factor eIF4A Tif1)
- top3 (DNA topoisomerase III)
- ubc11 (ubiquitin-conjugating enzyme E2-C Ubc11)

Identifier: FYPO:0003931
Synonyms: inviable aseptate cell during vegetative growth; lethal; aseptate vegetative cell
Parent terms: is a aseptate; is a inviable vegetative cell
Child terms with annotated genes: inviable elongated aseptate cell (68); inviable aseptate mononucleate vegetative cell (51); inviable multinucleate aseptate vegetative cell (21)
